# Ctcf (CCCTC-binding factor) (part 2 of 2)

Organism: Mus musculus
Source: RegNetwork

Targets, continued:
2310040G24Rik, Gdf7, Neurl3, Mir1195, Mrpl11, Poc1b, 4930405A21Rik, Clspn, Gimap3, Tmem151b, Bend3, Zfp568, Myoz3, Actr1b, Ccdc110, Kifc5b, Mir6342, Ntrk2, Kcnmb1, Cxcl16, Igsf3, F5, Ank, Ccr4, AW554918,
Cpt1b, mmu-miR-463-5p, mmu-miR-692, Plekhh3, Smad3, Htr4, Trappc2b, Homer3, Epsti1, Stk32b, Hsd3b7, Pak4, Mir105, Nrg2, Nsun5, Scgb1c1, mmu-miR-3097-3p, Carmn, Mir6365, Catspere2, Mrpl20, Cbln2, mmu-miR-149-5p, Col1a1, Mir6393,
Cacng5, Timcc, Trav3-3, Cchcr1, Myrip, Tns1, Zfp609, mmu-miR-30c-5p, Nxph4, Foxa2, Prcp, Cnn2, Gask1b, Bcl2l13, Cdc16, Kcnmb4, Mir6347, Hunk, Tent5b, mmu-miR-467e-3p, Ntaq1, Nptn, Trappc3l, H2-T3, Mir3060,
Fthl17-ps1, Wasf3, Trp53bp1, mmu-miR-130a-5p, Ube2l6, Inmt, Prmt3, Kctd10, Oprd1, mmu-miR-760-5p, Zfp703, Osr2, Ccdc83, Calcrl, AI118078, Ubtf, mmu-miR-300-5p, P2rx7, Fdxacb1, H13, Hectd4, Gm6116, Fis1, mmu-miR-574-3p, mmu-miR-10b-3p,
Shisa6, Sirt7, Sgsm1, Mir203, Cwh43, Washc4, Eif3f, H2-D1, mmu-miR-3102-5p.2-5p, Gfm1, Rfx4, Aqr, Boll, Nt5dc2, Csnk2a2, Haspin, Nog, Spef2, Prpf6, Scn3a, Tmem229b, Arhgef12, Bms1, mmu-miR-873a-5p, Mir6412,
Acad12, Npy1r, Sec14l5, Dcaf10, Necab2, H4c14, Cdkl3, Cntnap3, Dtx1, Zscan29, Mir326, 1700072B07Rik, Ccdc122, Scimp, Ncbp2, Epha1, Satb1, Crim1, mmu-miR-293-5p, Grtp1, Scpep1, Pwwp3a, Lrrc30, Capg, mmu-miR-381-5p,
Mapkapk3, Mir19b-1, Plec, Rest, Cdk17, Or2f2, Bclaf3, A730043L09Rik, Ubl3, Gramd4, Fgf8, mmu-miR-6416-3p, Usp2, Ttll11, 2610005L07Rik, Antxr1, Cfap20, mmu-miR-470-3p, Mir2139, Nifk, Rap2c, Ccdc38, Sbf1, Mir27a, Zbtb12,
mmu-miR-93-3p, mmu-miR-103-2-5p, Epb41l4a, Dagla, Parp16, Osbpl3, mmu-miR-299a-5p, Kdg4, Epg5, Plpp5, Akap14, Limk2, Rasgrf2, Mir1951, Gatad1, Ebf1, Reps1, Mir1932, Capn1, Sall2, Mir343, Wif1, Secisbp2, mmu-miR-10b-5p, P2rx6,
Cul9, Glt6d2, Ppm1n, Armh4, Dtnb, Sdc1, Lsmem1, Snap29, mmu-miR-470-5p, mmu-miR-331-5p, Uqcrc2, Zfp345, Ints7, mmu-let-7c-2-3p, Rhox9, Gpr37l1, Nr3c2, Jsrp1, Cables1, Cdx1, Sorcs2, Mir467g, Rab24, Mir6389, Trim56,
Tlcd3b, Snai2, Pacsin1, Hsd17b2, Gucy2f, B3gnt9, Gm3500, mmu-miR-551b-3p, Tagln, Gm10406, Sbsn, 1110002L01Rik, Kirrel1, Zfp13, Ssc5d, BB014433, Pxn, Slc44a5, Rpl35, mmu-miR-191-3p, Anxa9, Dhx37, AA413626, Sdc3, Osbpl10,
Nectin2, Ehd2, Crocc, Ubc, Dpf3, Sh3rf3, Tcf23, Gm10377, Col14a1, Kctd17, Lpl, Pfas, Klhl12, mmu-miR-1894-3p, mmu-miR-467c-5p, Oscp1, Oas3, Lipg, mmu-miR-5615-5p, Lrrc23, Ndc1, Cmtm8, Mir1949, Cct4, Plin3,
Fam169a, mmu-miR-344h-5p, Mtnr1a, Smarcb1, Cutc, Pold3, Nkx6-3, Cdk2ap2, Npr3, Zbtb39, mmu-miR-431-5p, F2, 1110059E24Rik, Mir5128, Rbpjl, Cgref1, H2bc13, Zfp936, Slc13a5, Bdh2, Txndc15, mmu-miR-101b-5p, mmu-miR-341-5p, mmu-miR-363-5p, Wdr81,
Mir6335, Gm13807, Fbp2, Cgnl1, Cd6, Ing2, Ehd3, Cd24a, mmu-miR-3096a-5p, mmu-miR-217-3p, Mbd4, Pacs2, Nox4, Rtn4rl1, Fam228a, mmu-miR-139-3p, Adamtsl2, Clec4d, mmu-miR-467a-5p, Tmem132b, Anapc13, Nedd4l, mmu-miR-1935, Shisa9, Hsd17b3,
Mir1981, Nfkb2, Sack1h, mmu-miR-301a-5p, Smim24, Tmsb15b2, Aldh1b1, Tspan1, 6030440G07Rik, Snord65, Snord73b, Diras2, Chrm4, Cnn1, mmu-miR-1934-3p, Tbc1d31, Mir192, Ctnnd1, Gucy1b2, Gm13277, Tmed7, Bmp1, Senp1, Itpa, Stc2,
Nrn1l, mmu-miR-146b-5p, Fam20a, Raet1c, 1700030A11Rik, Mafg, Gm14204, Smim8, BC018507, Tamalin, Traf3, Grk2, Mir6379, H2bc7, Zbtb34, Mir32, Snora7a, Palm, Gjc2, Mtr, Rhof, 4930406D18Rik, Ankle1, Pou2f3, Cyba,
Ca2, Mir5114, Sac3d1, Uckl1, Utp25, Rasgef1a, Inpp5e, Stxbp2, Zscan2, Atrx, Rplp0, Tmeff2, Ddx24, Tulp1, Tle6, mmu-miR-1b-5p, Phlda2, Mir6353, Hes2, mmu-miR-574-5p, 4930433N12Rik, Elovl7, mmu-miR-680, Slc2a4, Bola3,
Arhgap31, Rtn4r, Chaf1b, Btbd17, 4930444P10Rik, Grin2c, Foxo6, mmu-miR-291a-3p, Zfp90, Crb2, mmu-miR-150-3p, Map3k14, Pml, 1700003H04Rik, Atp8b3, Tmed3, Rbx1, mmu-miR-465b-5p, mmu-miR-302b-5p, Uqcrb, Gm10409, Cyp4f13, Mir6413, Wnt9a, Gm13276,
Nr2e1, Trpm2, Pdgfrl, Apba2, Fan1, Adgrg1, Tmem250, Rfx2, Pcdha12, Fthl17f, Tagap1, Sgk3, mmu-miR-1a-2-5p, Gm5166, Mir148b, Lsg1, Sh2b3, Dtx3l, Gnai3, Pros1, Frg1, Duox2, Brca2, Iffo2, Or1x2,
Oaz1-ps, Tmsb15l, mmu-miR-539-5p, Gmppb, Carmil1, Dnajc11, Rmp24, 1700020M21Rik, Tnrc6b, Rpl11, Or5m3b, mmu-miR-129-1-3p, Stim1, Gata4, C2cd4b, Hcn1, Pdgfra, Fam171a1, AW495222, mmu-miR-1941-3p, Islr2, Abtb2, Cep120, CK137956, Dapk2,
mmu-miR-129-2-3p, Mir466j, Slc26a6, Rhebl1, Mn1, mmu-miR-224-5p, Kif26b, Synm, Helz, Alms1, Kcng3, H2ac13, Paip2, Zfp974, Ankrd2, Mtfmt, Mir6409, Cideb, Kpnb1, Vgll4, Urm1, A330069E16Rik, Zfp566, Adam17, Klk4,
4831426I19Rik, Fcho2, Ttpal, Ifi30, Mxra7, Midn, Hsd11b2, Clta, Arid3a, Mrpl53, Mir5116, Pkig, Efnb2, Ythdf2, Arl8b, mmu-miR-344b-5p, Arf1, mmu-miR-128-1-5p, Efemp2, mmu-miR-297a-5p, Capn11, Pafah2, Cwf19l2, Npas4, Dhx30,
Pcdha11, Git1, mmu-miR-140-5p, Zfp746, Fntb, Tmem247, Slc48a1, Ly6g5b, Mast4, mmu-miR-1306-5p, Iqgap2, Sirt4, Exoc1, Slc14a1, Mir23a, Tnfrsf21, Alcam, 1700037C18Rik, Tnk2, Nfe2, Mipep, mmu-miR-361-5p, Prss57, 9530082P21Rik, mmu-miR-1965,
Cct6a, Ptrh1, Mir17hg, Gpr84, Wnt7b, Lzts2, S100a2, Syngr4, mmu-miR-489-3p, Ermp1, Setd5, Shank3, Adcy7, Rprm, Myrf, Pdzd2, Abcb8, Rab33b, Rmc1, Cldn1, Fam241b, Myl12b, D930020B18Rik, Coxfa4l2, Tekt5,
mmu-miR-485-3p, Irak2, mmu-miR-1981-5p, mmu-miR-188-3p, Rdh10, BC090627, 0610005C13Rik, Mir92-1, 4930455H04Rik, mmu-miR-741-3p, Mir686, Inka1, Cfap276, Tlr1, S100a6, Plk2, mmu-miR-3080-3p, mmu-miR-491-5p, Clk2, Npff, 4930524O08Rik, Gm2109, Pnpla1, Tsc22d4, Tjp2,
Hoxc10, Plpp6, Hemk2, Ndufc1, Cdc50c, Fcer1g, Snrpf, Syngr1, mmu-miR-693-3p, mmu-miR-431-3p, mmu-miR-491-3p, Gm10863, Mir1945, Mgat4a, Npr2, Dusp28, Baz1b, Ceacam19, Nrcam, Kcnc4, Cd7, mmu-miR-218-2-3p, mmu-miR-155-5p, mmu-miR-551b-5p, Dot1l,
Mir6239, mmu-miR-365-2-5p, Gulp1, Socs1, Rab8b, Plekha2, mmu-miR-293-3p, Creg2, mmu-miR-487b-3p, Xrcc5, Fam117b, Ahdc1, BC003266, Loxhd1, Cdkn2b, Or2f1b, mmu-miR-302d-3p, Ugt2b5, Lpar3, Olfr257, Dazl, Gm9054, Grid2ip, Ceacam2, Asnsd1,
Col27a1, Mecom, Gm10548, mmu-miR-465c-3p, Cltc, H3c4, Jrk, Rffl, Slc12a6, Fam161a, Fgf17, mmu-miR-290-5p, Kctd6, Sstr3, mmu-miR-92a-1-5p, Sesn3, Maip1, mmu-miR-1943-5p, Top2a, Fancc, Insyn2a, mmu-miR-195a-5p, Mir544, Slc26a1, Srcin1,
Tsc22d1, Ddrgk1, Socs7, Gltpd2, Pcdh12, Ndufs2, Phldb1, Slc29a1, Tlcd5, Csk, Nipal3, Mafb, mmu-miR-615-3p, Serpinf2, Slx1b, mmu-miR-5134-5p, mmu-miR-20a-3p, Ttyh1, Gm11627, Arl2, Slc25a10, Kcnmb3, Npr1, H2-T27, mmu-miR-346-5p,
P3h3, Tlnrd1, mmu-miR-138-1-3p, Birc3, Dppa1, Cbll1, Spmip4, Pou5f1, Tango6, Arrb2, Hrc, Mafa, Scarna2, Mrps33, mmu-miR-344e-5p, Arrdc2, mmu-miR-670-5p, Tfap4, Slc3a1, C2cd2l, mmu-miR-497-3p, mmu-miR-17-3p, Gm16796, Thbs3, Nwd1,
mmu-miR-1897-5p, mmu-miR-3070b-5p, Tcstv3, Gm11201, Cyp4f39, Olig2, mmu-miR-380-3p, Pear1, Phkg1, Myo1e, A230108P19Rik, Gabpb2, H2-Q8, Cotl1, Otud3, Gm1653, mmu-miR-3094-3p, Apbb2, Bcl2l1, mmu-miR-450a-1-3p, Creb3l1, Drc12, mmu-miR-31-5p, Gm13288, Mtx1,
Zfp704, Scarna8, Vstm2l, Alkbh2, Glp2r, Myh11, Cdkn1c, mmu-miR-3110-5p, Zpbp2, Ddx5, Apol7a, Col23a1, Tfpi, mmu-miR-208b-3p, Il1rapl2, mmu-miR-218-1-3p, Traf7, Fstl3, Dact2, Mrgbp, C1qtnf6, Nckap1, Urgcp, Gigyf2, Cebpa,
mmu-miR-3079-5p, Fam228b, Gse1, mmu-miR-216b-3p, Pcdha9, Hpx, H2bc22, mmu-miR-1966-5p, Igf1, mmu-miR-452-5p, Pla2g6, St6galnac4, Kcnk15, Afmid, Tada2a, Aaas, Plekhb1, mmu-miR-155-3p, Syna, Mir194-2, Aebp1, Meak7, 2900097C17Rik, Stam2, Mok,
Unc13d, 3632454L22Rik, Igsf5, Ppp1r14a, Tm9sf4, Rpl26, Dipk1a, 4930590L20Rik, Cdh5, Ccser2, Mzf1, mmu-miR-3071-3p, Tfap2e, Rag1, Mtrf1, Mir5112, Ube4a, Irag1, Tchp, Ppef2, Dlg3, Snora78, Hyal2, Atg9b, mmu-miR-344c-3p,
Cfap206, Prkaa1, Elavl3, Xylb, Ankrd52, 8430423G03Rik, Crem, Qng1, Gm9895, Mars1, Rpf2, Rgcc, Snorc, Cfap100, Nt5m, Wars1, Plvap, Vamp5, Gata2, Psmc4, Tent5d, Lsm1, mmu-miR-99b-3p, Snhg26, Dlx3,
Bsnd, Tbrg4, Atp5me, Gfi1b, Esrra, Capn8, mmu-miR-450a-5p, Opn1mw, Tbc1d21, Ly6g6f, BC037032, Prpf4, Mir1954, mmu-miR-5626-5p, Parl, Hsd17b8, Adrm1, Bspry, 4933427I22Rik, Mob3b, Gbx1, Chek2, Lmtk2, Gm15545, Dcaf15,
Zzz3, Tor1aip2, Macroh2a2, Plcl1, Gcc1, Dnajb2, Hnrnpdl, Nat8f4, Ccr8, Sit1, mmu-miR-346-3p, Upk3bl, Gm13275, Sec31b, Acrbp, Gm10390, Mir5709, Flt4, mmu-miR-92b-5p, Htr1b, Wtap, 5033406O09Rik, BC051226, Fam3c, Adprhl1,
Hrh1, Plxna4, Ndufb7, Flt3l, Zbtb46, Cdk6, Rbbp8, Hap1, mmu-miR-21a-5p, Morc1, Nat8l, Wwox, Ocstamp, Tmigd1, mmu-miR-1b-3p, Mir1931, Gm1720, Gprc5b, Add3, Ddx41, Piezo1, Cep192, Fbxo6, Pde2a, 2310015A10Rik,
Rpl32, Sort1, mmu-miR-3108-3p, Uhrf1, Snx19, G630025P09Rik, H2-Q7, Ramp1, Myo3b, Pcp2, Gpd1, Atoh8, Lrrc41, Cox8b, Ndrg3, Ehd4, mmu-miR-19b-1-5p, Gimap5, Rin1, mmu-miR-693-5p, Slco2b1, Map3k5, Rgs9bp, Gosr1, Gm867,
Rab13, D930032P07Rik, Dvl1, Neil2, Zbtb11, Dtna, Spdya, Dner, Kif20b, 5830417I10Rik, Cimip2b, Cog1, Ppp1r15a, Dgkz, mmu-miR-302a-5p, Trerf1, Tmem94, Rnf144a, Pigc, Galnt4, mmu-miR-103-3p, Sertm1, mmu-miR-468-3p, Gnaq, Hoxa5,
Dbt, Dennd10, Acss2, mmu-miR-99a-5p, Srp19, mmu-miR-379-3p, Sat1, Gm5126, Tlcd1, Mgat5b, Klhdc4, mmu-miR-378a-5p, Nt5el, Kmt2e, Tyro3, Nfkbid, Sys1, Hjv, Zfp598, Ptp4a3, Zpr1, Gm5544, Tmem184a, Bcl2, Ncan,
Wdr95, Rpl37rt, Snord52, Klhl15, Sec24b, Itga9, Frmd8, Fry, Man2a1, Epb41, Exog, Sema4g, Pomk, Tbc1d14, Disc1, mmu-miR-466f, Usp49, Cebpd, Epc1, mmu-miR-1947-5p, mmu-miR-339-5p, Micu2, Dusp13, D630045J12Rik, Tmsb15b1,
Mir1906-1, Rbm45, Rab5b, mmu-let-7e-5p, Asgr1, Sh3bp5l, Mir3970, Plcl2, Ect2l, Golga5, Tmed2, Fbxo7, mmu-miR-874-5p, Trim8, Crk, Tacstd2, Paxbp1, mmu-miR-208b-5p, Tnxb, Il17a, AW146154, Rgs2, Cdca5, BC053749, Ddx20,
Psmd9, Morn3, Smug1, Slc5a5, C1qbp, Poglut2, Zfp786, Madcam1, Mir6376, Thumpd1, Kash5, Sik3, Bhlhe23, Sox15, Rpl5, Mnx1, Rars1, mmu-miR-466i-3p, Troap, Phlda1, Tesmin, mmu-miR-148a-5p, mmu-miR-1912-5p, Pds5b, Stag2,
Elp3, Plekhg6, Spidr, Tmem190, mmu-miR-874-3p, Lmx1b, H4c9, Limd1, Taar9, Hrh3, Sell, Or14a258, Akap19, Rnf222, Rbm12, Zfp251, BC021891, Serpinb1b, Ncs1, Snx21, Cmip, A530013C23Rik, Megf10, Steap1, Dgcr6,
mmu-miR-294-5p, H2-Ea, Lefty1, 1700012D01Rik, Dgka, Insl3, mmu-miR-19b-3p, Ttc9b, Fgf16, Plaat5, Selenoi, Ly6k, mmu-miR-20b-5p, Pik3r1, Slc7a6, mmu-miR-339-3p, Ifit2, Ccna2, Vps33a, Uqcr11, Prom1, Lmbrd1, 1700009N14Rik, Slc25a39, Wnt5a,
Kifc2, Mir6406, Ppp1r37, Asap3, Mios, Parg, Gtf2h5, D6Ertd527e, Mrps16, Ufsp1, Lrrc4c, mmu-miR-124-5p, Rhot2, Slc29a3, Hcn2, Naprt, mmu-miR-471-3p, mmu-miR-326-5p, Rph3al, mmu-miR-370-3p, Chrm5, Cxcl2, Heatr5a, Htr6, mmu-miR-669p-3p,
Ik, mmu-miR-130b-5p, 1700016H13Rik, mmu-miR-668-5p, Pcdhb9, Clec2d, Bpifb1, 4930486F22Rik, Slc4a8, Ift70a2, mmu-miR-1a-3p, Fam107a, Cyct, Rsad1, Fxyd3, Kcnj9, Nop14, Gadd45a, 2700070H01Rik, mmu-miR-1231-5p, Med13, Grik4, Zc3h7b, Lrrc2, mmu-miR-3067-3p,
Plekha4, Wars2, Evi5, Dpy19l3, mmu-miR-344h-3p, Inpp5k, Mir1903, Flvcr2, Gsk3a, Gipc3, mmu-miR-92a-3p, Speg, Sqstm1, Bpgm, Gm13286, Crnde, Rhoq, Ppil3, Mctp1, Tada2b, mmu-miR-187-3p, Rbak, Greb1, mmu-miR-5097, Lrp1,
H2-T23, Msmb, Stat6, Arhgap45, Ift25, Stk32c, Rps28, Gmfg, Cdk19, Mir193, Rps4l, mmu-miR-3100-3p, mmu-miR-879-3p, Acsl6, Rbm47, Ccno, Mir1965, B230219D22Rik, Caskin2, Letmd1, Apol7b, Gpr18, Gtf2ird2, mmu-miR-5620-3p, mmu-miR-125a-5p,
Itga8, Cst6, Tmem95, mmu-miR-302c-3p, Cyp24a1, Nr2f1, Csmd3, Uchl5, Sptbn4, Flrt1, Lrp8, Eml2, Zfp553, Ciz1, Fasn, Zfp647, Mrpl52, Ikzf2, Faf1, Tnk2os, Rasal1, Rhbdd2, Wdr70, Plxdc1, mmu-miR-5134-3p,
Rnf135, mmu-miR-367-3p, mmu-miR-883b-5p, Oaz1, Hif3a, Ccm2, Mypop, Gask1a, Cped1, Ptprf, Wdr62, Pcdhb22, Fscn3, Mnd1, Pef1, Metrn, Gpld1, Nupr2, Wdr89, Hoga1, Mir6351, Bmp2, Gnptab, Gja4, Lrrc66,
Inafm2, Phf1, Kcnb1, Nrl, Ccdc63, mmu-miR-450b-5p, Bend6, Nol7, Scnn1g, Zfp783, Kifap3, Wrap53, 1700018F24Rik, Wnt16, Stk4, Yif1a, mmu-miR-1306-3p, mmu-miR-19a-5p, Ube2i, Pitpnc1, Epha4, Glul, Pycr2, Dock9, Plekhg4,
mmu-miR-21a-3p, Gtsf1l, Lmo2, 1700095B10Rik, mmu-miR-544-5p, Gm13287, Lrrk1, Duoxa2, Mir6366, Apol9a, mmu-miR-449a-3p, Sost, Krtap5-20, Tmem51, Prodh2, Tsc22d3, Mir3102, Fut7, mmu-let-7f-1-3p, Jag2, Eva1c, Ppm1f, Polr2c, mmu-miR-3109-5p, mmu-miR-344-3p,
2610028E06Rik, Slc52a2, mmu-miR-653-3p, Crygc, 4930478P22Rik, mmu-miR-133a-5p, Rps15, mmu-miR-128-2-5p, Aldh6a1, 2900026A02Rik, H6pd, Elfn2, Mir711, 9330182O14Rik, 1700028K03Rik, Cish, Sf3b2, Sephs2, Lama5, Tns3, Foxc2, Col12a1, mmu-miR-106b-5p, Sec14l1, Carm1,
Kif1c, Kctd15, mmu-miR-292-5p, Tmem200a, Wwc1, mmu-let-7f-5p, Fbxw5, Kcnh1, Dtl, Gaa, Ciao3, mmu-miR-423-3p, BC065397, Abhd14b, Or8s16, Ugt1a7c, Prrt1, Nphp3, Mir1188, Bambi-ps1, Mdm2, Fam171a2, Zfp113, Ehbp1l1, mmu-miR-22-3p,
Il20ra, Ankrd44, Tgm2, Tnni3, Rbfox1, Usp50, Klhl25, Dlc1, H2-T11-ps, Cpt1c, Zfp346, Dcaf8, Dgke, BC051019, Ube3d, Pdia3, Pcyox1, Tafa3, Slc35f3, Mir1906-2, Magt1, Lefty2, Mir6391, Prpsap1, Gdf6,
Ptk2b, Gab2, Clcn2, Smg6, Tram1, mmu-miR-133a-3p, Kirrel3, Nkiras1, mmu-miR-425-3p, Polr1b, Cep164, Gm13031, Sesn2, Hmg20b, Mir20a, Adamts6, mmu-miR-489-5p, St8sia1, mmu-miR-411-5p, Mir1947, Mir1900, H2-T25, Rab27a, Drc2, Crhr1,
Zbtb33, Mrpl9, Sh2d4b, mmu-miR-19a-3p, Kdelr1, Smim5, Wnt8a, mmu-miR-493-5p, Polr1g, Gm20554, Dhx9, Alyref2, Icam5, Slc35b2, Pcolce, Jak2, mmu-miR-466b-3p, Got1l1, Lpar5, Acvr1, Zc3h12b, Pklr, Cntfr, Stx1b, EU599041,
Pigo, Egfl8, Dmtn, Prr13, Wdfy3, Tiparp, mmu-miR-674-5p, Enc1, Gm3696, Ppox, Vps26a, Mir3096, Pigz, mmu-miR-1839-5p, mmu-miR-6392-3p, Orai1, Garem1, Clec12b, Fjx1, Dazap2, mmu-miR-6540-5p, Aldh1l2, Dpysl5, 4930503O07Rik, Ncbp3,
Tcaf2, Grb7, AI506816, Nol11, Usf3, Sez6l2, mmu-miR-483-5p, Rhou, Prdm13, mmu-miR-27a-3p, Pcdhb10, mmu-miR-181a-1-3p, Mad2l2, Fbxl6, Gas2l1, mmu-miR-1251-3p, Coq8b, Adcy2, Elane, Gria2, Tcf7l1, Stx4a, 1700063D05Rik, Cdh22, Dusp8,
Timd5, 1700054K19Rik, Ccdc163, 6820431F20Rik, Dnah8, Comtd1, Wdr37, Anapc7, Ddx47, Emx2, Kcnn3, Lvrn, Mrpl39, Rfc2, Pla2g10, mmu-miR-144-3p, Fst, Upf1, Mir6373, Mybpc2, mmu-miR-5109, Dph7, Rcc2, Ptpru, Pcbp2,
4932702P03Rik, Eid2b, Dync1h1, BC048609, Mir219a-1, Gpat2, Ankrd33, mmu-miR-341-3p, Ptprs, Dstyk, Cry2, mmu-miR-383-3p, Mir7k, Trim28, Mc5r, mmu-miR-362-3p, Ctso, Gata1, Efna4, Vps4a, mmu-miR-1941-5p, Csf3, Mir709, Taok3, Eif2s3x,
Cep76, Or2ad1, Zfp282, H2bc8, Mir5098, Tmem163, Rnh1, Mvd, Dcp1b, Epo, Chmp4b, Bbof1, Kifc1, Arhgap26, Tecpr1, mmu-miR-875-3p, Slc39a3, Gm7444, Phax, mmu-miR-211-3p, mmu-miR-3069-5p, Exosc6, L1td1, Cabyr, Notch4,
mmu-miR-136-3p, Mus81, 1600014C10Rik, Pik3ip1, mmu-miR-539-3p, Guf1, Psmd6, Mir3971, Map4k5, Tbc1d13, Ppm1g, Hspa2, Alox5ap, Thap7, Mir3470b, Ptprv, Ceacam1, Cyp7b1, Pts, Pde8a, mmu-miR-3572-5p, Snx17, Nlrx1, Pknox2, Pcdha3,
mmu-miR-743b-5p, Abhd11, Map2k1, Gm13279, Or2a20, Mrpl17, Bloc1s4, Ago2, Vgf, Nol4l, mmu-miR-1981-3p, Clip4, mmu-miR-1947-3p, Elp6, Tmem44, Jagn1, Bahd1, Tlcd2, BC039771, Mir6377, Wnt7a, Alpl, Insrr, Odf2, Ptpre,
Fgfbp3, 2310069G16Rik, mmu-miR-1264-3p, Epb41l4aos, Wrnip1, Asf1a, Ramp3, Ttyh2, Efna2, Xpo7, Got2, Piwil1, Pik3ap1, Tasp1, Fthl17c, Dph3, Kctd16, mmu-miR-324-3p, Ccdc30, Atxn1l, Cln5, Gltp, Alkbh6, Tnr, Arhgef17,
S100z, Rsph6a, Bpi, Ldaf1, Oat, Erfe, Syt2, mmu-miR-26b-5p, Padi4, Chd9, Dennd4c, B3gnt4, Noc3l, mmu-miR-370-5p, Dctn2, Foxd2, Sap25, Otol1, Zfp319, C1ra, mmu-miR-3070b-3p, Rprd1a, mmu-miR-3081-5p, mmu-miR-671-3p, mmu-miR-452-3p,
mmu-miR-101b-3p, Mir3473e, mmu-miR-509-5p, Hapln2, Bc1, Gm4872, Pcdh17, Cimap1a, Irx6, Rec8, Parm1, mmu-miR-18a-3p, Gm13271, Sdhaf2, Sfn, Fam149b, H2ac8, Lrfn2, Nxph3, Nr6a1, Srgap1, Pcdha4, Adam32, Rfwd3, Ube2k,
Nudt8, Tprn, mmu-miR-204-3p, Mllt1, Trp53, mmu-miR-669a-3p, Mir718, Smc4, 4930525G20Rik, mmu-miR-3063-3p, Mir195a, mmu-miR-5107-5p, Mir1946b, Mettl2, Cpne1, Npy4r, Nfam1, mmu-miR-106b-3p, Borcs5, Erich6b, Sertad3, mmu-miR-193a-3p, Adi1, Mir3062, Mtrr,
Samd4, Snx33, Pcdha2, Tspan13, Tmcc2, Mrps14, Il3ra, Pipox, Mir6372, 4930432J09Rik, Itsn1, Snord53, Tbx1, Grk5, Tk2, Tnfrsf11b, mmu-miR-3101-5p, Gm10375, Pacs1, mmu-miR-99b-5p, Dop1b, Foxa1, Ppp1r3c, mmu-miR-670-3p, mmu-miR-3078-5p,
Mrgpre, Nckipsd, Exd1, Rab32, mmu-miR-433-5p, Ift22, Zfp696, Tbata, mmu-miR-3094-5p, Fosl2, Tnfrsf9, Nrbp2, Gm16845, Shroom3, Yy1, Adam2, Cyp21a1, Calcoco2, Mif4gd, Plcb3, Rrm2, Spag1, Gdf3, Mir6383, Pdf,
Or52a20, Rbm46os, Actl6a, Tfdp2, Clpb, mmu-miR-883b-3p, mmu-miR-653-5p, mmu-miR-683, Pcdhb21, mmu-miR-378a-3p, AA388235, Stx3, Aadat, Mir5710, mmu-miR-7b-5p, mmu-miR-206-5p, Wdr45b, mmu-miR-31-3p, Arfgap1, 4933436E23Rik, mmu-let-7a-1-3p, Zfp663, Zfp593, Wdsub1, Vamp8,
Gpha2, Pdhb, Clec7a, Tspo2, Prr29, Zbtb45, Psmd11, Mtf1, mmu-miR-669k-5p, Nup88, Wnt10a, C1qtnf5, Gm5820, Mir421, 1500004A13Rik, mmu-miR-188-5p, 2410006H16Rik, mmu-miR-1264-5p, Mir688, 1700025N23Rik, Abraxas2, mmu-miR-873a-3p, Mir615, mmu-miR-3096b-5p, Hes3,
Gm9962, Esyt1, Triml2, Ctsk, mmu-miR-433-3p, mmu-miR-153-5p, mmu-miR-365-3p, H4c3, Apobec1, Iqcc, Adora2a, Tmem28, Dtd1, Tmem267, Tcp11, Dcun1d2, Cramp1, Ndufv1, Dlgap4, Nectin1, Dll3, 2510002D24Rik, Tapbp, Lmo1, Gm15408,
Mir6387, Dynll2, mmu-miR-361-3p, Oas1c, Cd55, Tac4, mmu-miR-5129-3p, Rac3, Zp3r, Neat1, Commd1, 1600029O15Rik, Foxp1, Bhlhe22, Mir3074-2, Aldh9a1, mmu-miR-509-3p, Miso1, mmu-miR-3069-3p, Aipl1, Zfp78, Larp1b, mmu-miR-3071-5p, Kcnf1, Rabac1,
mmu-miR-382-5p, Mbd3, Pou5f2, Svep1, Pfdn2, Xkr8, Tkfc, A230077H06Rik, mmu-miR-299b-5p, mmu-miR-382-3p, mmu-miR-344e-3p, mmu-let-7c-1-3p, Mef2b, D030025P21Rik, mmu-miR-3100-5p, Smad1, Echdc2, Ncald, Spa17, Adcy4, Eri1, Gpr3, Spdye4b, 1700016P04Rik, mmu-miR-3096b-3p,
Stk40, Cryz, Rassf5, H2-Oa, Nacc1, Arsa, Ltb, Lrrc25, Rraga, Nob1, Hbq1a, Atcayos, Sema3b, Igfbp5, Lsm10, H2-Q6, Nfil3, H2-K1, Ephb3, Cimip5, Hmg20a, Apol8, Ptger3, Il27ra, Gm10433,
Mir697, Sypl1, Abcc5, Psme3, Mir21b, Dennd4b, Taf8, Emp3, Ccdc201, Zfp97, Tec, Dppa4, mmu-miR-344f-5p, Snora17, mmu-miR-99a-3p, Dnase1l3, Mir375, Anapc5, Entpd6, Nfkbil1, mmu-miR-106a-3p, Psma7, Apol7e, 1700028I16Rik, Nqo2,
Adck5, Cdh24, Ankrd35, Zfp991, Rap1gds1, Elf2, Ston2, Slc9d1, Mir759, Tnni2, Mterf2, 1700017G19Rik, mmu-miR-3067-5p, mmu-miR-190a-3p, mmu-miR-743b-3p, Pcdh10, Snrnp25, Mir3968, mmu-miR-25-5p, Htra3, Swi5, Ccdc81, 4921511I17Rik, Tmem107, Prss48,
Or9i14, mmu-miR-181a-2-3p, Tbc1d4, Mir6355, mmu-miR-29b-1-5p, Olfml2a, Dennd6b, Slc9a1, Ppp1r12b, Park7, Sumo3, Gm6525, Trim58, Samd5, Arl15, Lyrm4, Ascl5, Accsl, Hsd17b6, Tmem101, Coxfa4l3, Mtres1, Nyap1, Swsap1, Dvl3,
Naa38, mmu-miR-129-5p, Intu, Ankar, Spns1, Bmi1, Snord37, Rad21, Rpl13a, Gata3, mmu-miR-194-2-3p, Cnnm2, Fgf18, mmu-miR-335-3p, Sdhaf1, Pbld2, Ap2b1, Btbd16, Eef1akmt2, Slc7a5, Arf5, mmu-miR-139-5p, Rbp1, Tpcn1, Vmo1,
Mir5099, Arpp19, Pebp1, mmu-miR-302c-5p, Tmem14a, mmu-miR-1964-3p, mmu-miR-532-5p, Saxo5, Dubr, AU021063, Ptger1, 9330179D12Rik, B4galnt3, Sh3bp2, Tnfrsf8, Afap1, Igfbp7, Rabif, Chmp6, Wnt11, Shh, Usp27x, Gna15, Tbl3, mmu-miR-1196-3p,
Mir1955, mmu-miR-301b-3p, Sh3kbp1, Bicdl2, Cand2, Mir149, Adap1, mmu-miR-128-3p, mmu-miR-3079-3p, mmu-miR-147-5p, Chrne, mmu-miR-501-3p, mmu-miR-450b-3p, Esam, Egr1, Fgf11, Hgh1, mmu-miR-3572-3p, Rapsn, Vmn1r14, Rab12, Mir129-2, Chsy1, Slc27a1, Mir6420,
Cfap126, Lrcol1, Parp3, Trpc4ap, Rnf14, 1700110K17Rik, Ccdc59, Tspan9
